Set: chromous chloride
Species: Homo sapiens
Database: Harmonizome dataset CTD Gene-Chemical Interactions
Link: http://ctdbase.org/detail.go?type=chem&acc=C017133
Set type: chemical
Association: gene-chemical associations by manual literature curation
Measurement: association by literature curation

Genes (11):
- CCL5 (C-C motif chemokine ligand 5)
- CD86 (CD86 molecule)
- CXCL8 (C-X-C motif chemokine ligand 8)
- ESR1 (estrogen receptor 1)
- HTR1A (5-hydroxytryptamine receptor 1A)
- IFNG (interferon gamma)
- IL1B (interleukin 1 beta)
- NFE2L2 (NFE2 like bZIP transcription factor 2)
- NOS2 (nitric oxide synthase 2)
- PGR (progesterone receptor)
- TNF (tumor necrosis factor)
